Structure: R5_hyp
Species: Caenorhabditis elegans
Database: Alliance of Genome Resources curated wild-type expression
Description: Male sensory ray 5 hypodermal cell, fuses with other ray hypodermal cells to form the tail seam
Identifier: WBbt:0004793
Parent terms: is a set precursor
Child terms with annotated genes: R5L_hyp (1); R5R_hyp (1)

Genes expressed here (4):
- dpy-11 (Thioredoxin-related transmembrane protein 1): (Nematoda Life Stage, in situ reporter) PMID:11874914
- eff-1 (Protein kinase domain-containing protein): (Nematoda Life Stage, in situ reporter) PMID:11879640
- mab-20 (Semaphorin-2A): (Nematoda Life Stage, in situ reporter) PMID:10648234
- plx-1 (Sema domain-containing protein): (Nematoda Life Stage, in situ reporter) PMID:11959816; (Nematoda Life Stage, in situ reporter) PMID:15073148

Further genes annotated to more specific terms (1):
- lin-29 (C2H2-type domain-containing protein;Zinc finger transcription factor lin-29)
